# bronchiectasis 1

Organism: Mus musculus
Source: Alliance of Genome Resources disease annotations
Evidence codes: IEA electronic annotation

A bronchiectasis that has material basis in mutation in the gene encoding the beta subunit of the epithelial sodium channel on chromosome 16p12.

Associated genes (2):
- Cftr (CF transmembrane conductance regulator): implicated via orthology, IEA based on CFTR (Hsa)
- Scnn1b (sodium channel, nonvoltage-gated 1 beta): implicated via orthology, IEA based on SCNN1B (Hsa)

Identifier: DOID:0080526
Synonyms: BESC1; bronchiectasis with or without elevated sweat chloride 1
Parent terms: is a autosomal dominant disease; is a bronchiectasis
